Curated Gene Ontology annotations of one organism
Evidence codes: ISS sequence or structural similarity

mitochondrial inner membrane (cellular component, GO:0005743)
- MT-CYB (Cytochrome b): located in, ISS

Organism: Heterodon simus
